# Cinobufotalin

Organism: Homo sapiens
Source: DSigDB
Evidence: ChEMBL activity

Targets (1):
- NFE2L2 (NFE2 like bZIP transcription factor 2): Potency 58.0 nM
